# NLRP3 inflammasome complex assembly

Organism: Homo sapiens
Source: Gene Ontology annotations
Aspect: biological process
Evidence codes: IBA biological aspect of ancestor; IDA direct assay; IEA electronic annotation; NAS non-traceable author statement

The aggregation, arrangement and bonding together of a set of components to form the NLRP3 inflammasome complex, occurring at the level of an individual cell.

Genes annotated directly (7):
- MYD88 (MYD88 innate immune signal transduction adaptor): involved in, NAS PMID:36865541
- PYCARD (PYD and CARD domain containing): involved in, IDA PMID:27432880
- IRAK1 (interleukin 1 receptor associated kinase 1): involved in, NAS PMID:36865541
- CCDC92 (coiled-coil domain containing 92): involved in, IBA
- IRAK4 (interleukin 1 receptor associated kinase 4): involved in, NAS PMID:36865541
- NLRP3 (NLR family pyrin domain containing 3): involved in, IDA PMID:17483456; IDA PMID:23582325; IDA PMID:25686105; IDA PMID:27043286; 15 more
- IRAK2 (interleukin 1 receptor associated kinase 2): involved in, NAS PMID:36865541

Complexes and other annotated entities (1):
- Myddosome core complex: involved in, NAS PMID:36865541

Identifier: GO:0044546
Synonyms: NALP3 inflammasome complex assembly
Parent terms: is a canonical inflammasome complex assembly
